# UTRN

Organism: Homo sapiens
Source: miEAA, NPInter mature

microRNAs (32):
hsa-miR-1253, hsa-miR-331-3p, hsa-miR-556-3p, hsa-miR-369-3p, hsa-miR-3183, hsa-miR-448, hsa-miR-488-3p, hsa-miR-153-3p, hsa-miR-130b-3p, hsa-miR-584-5p, hsa-miR-889-3p, hsa-miR-4271, hsa-miR-376b-3p, hsa-miR-593-3p, hsa-miR-505-3p, hsa-miR-32-3p, hsa-miR-570-3p, hsa-miR-376c-3p, hsa-miR-875-3p, hsa-miR-4327, hsa-miR-154-3p, hsa-miR-374a-3p, hsa-miR-542-3p, hsa-miR-376a-3p, hsa-miR-338-3p,
hsa-miR-374b-3p, hsa-miR-26b-3p, hsa-miR-455-3p, hsa-miR-218-2-3p, hsa-miR-1206, hsa-miR-217-5p, hsa-miR-3185
